decreased IgG1 level
Mus musculus, Mouse Genome Informatics, Mammalian Phenotype annotations of single-gene genotypes

less than normal immunoglobulin class G1 level

Identifier: MP:0008495
Synonyms: reduced IgG1 level
Parent terms: is a decreased IgG level; is a abnormal IgG1 level

Genes whose perturbation gives this phenotype (128):
- Adgrg3 (adhesion G protein-coupled receptor G3): Adgrg3<tm1Zgwg>/Adgrg3<tm1Zgwg> PMID:24113187
- Aicda (activation-induced cytidine deaminase): Aicda<tm1Hon>/Aicda<tm1Hon> PMID:11007474; Aicda<tm2.1Hon>/Aicda<tm2.1Hon> PMID:21258321
- Akap13 (A kinase anchor protein 13): Akap13<tm1Segj>/Akap13<+> PMID:19211510
- Arhgef4 (Rho guanine nucleotide exchange factor 4): Arhgef4<tm1a(KOMP)Wtsi>/Arhgef4<tm1a(KOMP)Wtsi>
- Arid3a (AT-rich interaction domain 3A): Arid3a<tm1Pwt>/Arid3a<tm1Pwt> PMID:21199920
- Atp11c (ATPase, class VI, type 11C): Atp11c<m1Btlr>/Y PMID:21423172
- Bach2 (BTB and CNC homology, basic leucine zipper transcription factor 2): Bach2<tm1Igar>/Bach2<tm1Igar> PMID:15152264
- Batf (basic leucine zipper transcription factor, ATF-like): Batf<tm1.1Ejt>/Batf<tm1.1Ejt> PMID:20421391
- Bcl6 (B cell leukemia/lymphoma 6): Bcl6<tm1.1Meln>/Bcl6<tm1.1Meln> PMID:23455674
- Birc3 (baculoviral IAP repeat-containing 3): Birc3<tm1Jda>/Birc3<tm1Jda> PMID:21048983
- Bmal1 (basic helix-loop-helix ARNT like 1): Bmal1<tm1Bra>/Bmal1<tm1Bra> PMID:16925591
- C3ar1 (complement component 3a receptor 1): C3ar1<tm1Raw>/C3ar1<tm1Raw> PMID:12421977
- Card11 (caspase recruitment domain family, member 11): Card11<tm1Litt>/Card11<tm1Litt> PMID:12867038; Card11<tm1Pngr>/Card11<tm1Pngr> PMID:12818158; Card11<tm1Vmd>/Card11<tm1Vmd> PMID:12867037; 1 more
- Cd19 (CD19 antigen): Cd19<tm1(cre)Cgn>/Cd19<tm1(cre)Cgn> PMID:7543183; Cd19<tm1Tft>/Cd19<tm1Tft> PMID:7542548; Cd19<tm1Tft>/Cd19<tm1Tft> PMID:11509585; 1 more
- Cd207 (CD207 antigen): Cd207<tm1.1Cfg>/Cd207<tm1.1Cfg> PMID:23118208
- Cd22 (CD22 antigen): Cd22<tm1Eac>/Cd22<tm1Eac> PMID:8967951
- Cd274 (CD274 antigen): Cd274<tm1Lpc>/Cd274<tm1Lpc> PMID:21061440
- Cd28 (CD28 antigen): Cd28<tm1Mak>/Cd28<tm1Mak> PMID:7688139; Cd28<tm1Pjl>/Cd28<tm1Pjl> PMID:12752681
- Cd36 (CD36 molecule): Cd36<tm1Mfe>/Cd36<tm1Mfe> PMID:18097024
- Cd37 (CD37 antigen): Cd37<tm1Hor>/Cd37<tm1Hor> PMID:10891477
- Cd40 (CD40 antigen): Cd40<tm1Kik>/Cd40<tm1Kik> PMID:7534202; Cd40<tm1Arah>/Cd40<tm1Arah> PMID:11418692; Cd40<tm1Geha>/Cd40<tm1Geha> PMID:9088978
- Cd40lg (CD40 ligand): Cd40lg<tm1Flv>/Cd40lg<tm1Flv> PMID:7882172; Cd40lg<tm1Imx>/Y PMID:7964465
- Cd79a (CD79A antigen (immunoglobulin-associated alpha)): Cd79a<tm1.1Cgn>/Cd79a<tm1.1Cgn> PMID:11514602
- Cd79b (CD79B antigen): Cd79b<tm1Gzmn>/Cd79b<tm1Gzmn> PMID:16818674
- Cd81 (CD81 antigen): Cd81<tm1Lvy>/Cd81<tm1Lvy> PMID:9126932
- Cd83 (CD83 antigen): Cd83<tm1Tft>/Cd83<tm1Tft> PMID:11955430
- Cr2 (complement receptor 2): Cr2<tm1Tft>/Cr2<tm1Tft> PMID:12479818
- Dbnl (drebrin-like): Dbnl<Gt(betageo)11Byg>/Dbnl<Gt(betageo)11Byg> PMID:16055701
- Dll1 (delta like canonical Notch ligand 1): Dll1<tm1Gos>/Dll1<+> PMID:19562077
- Ercc6l2 (excision repair cross-complementing rodent repair deficiency, complementation group 6 like 2): Ercc6l2<em1Mengf>/Ercc6l2<em1Mengf> PMID:32355287
- Fcer1g (Fc receptor, IgE, high affinity I, gamma polypeptide): Fcer1g<tm1Tks>/Fcer1g<tm1Tks> PMID:10843660
- Fcer2a (Fc receptor, IgE, low affinity II, alpha polypeptide): Fcer2a<tm1Max>/Fcer2a<tm1Max> PMID:8008068
- Fcmr (Fc fragment of IgM receptor): Fcmr<tm1Ohno>/Fcmr<tm1Ohno> PMID:22984178
- Fli1 (Fli1 proto-oncogene, ETS transcription factor): Fli1<tm1.1Dkw>/Fli1<tm1.1Dkw> PMID:18641300
- Fnip1 (folliculin interacting protein 1): Fnip1<LPAB.1>/Fnip1<LPAB.1> PMID:22608497
- Fpr2 (formyl peptide receptor 2): Fpr2<tm1.2Jimw>/Fpr2<tm1.2Jimw> PMID:20200280
- Gcnt3 (glucosaminyl (N-acetyl) transferase 3, mucin type): Gcnt3<tm1.1Jxm>/Gcnt3<tm1.1Jxm> PMID:19349303
- ggld: ggld/ggld
- Gimap5 (GTPase, IMAP family member 5): Gimap5<m1Btlr>/Gimap5<m1Btlr> PMID:20190135
- Glt8d2 (glycosyltransferase 8 domain containing 2): Glt8d2<tm1Lex>/Glt8d2<tm1Lex>
- Gm40600 (predicted gene, 40600): Gm40600<em1Cya>/Gm40600<em1Cya> PMID:33987830
- H2 (histocompatibility-2, MHC): H2<dlAb1-Ea>/H2<dlAb1-Ea> PMID:10468609
- H2-Ab1 (histocompatibility 2, class II antigen A, beta 1): H2-Ab1<b-tm1Doi>/H2-Ab1<b-tm1Doi> PMID:1909605; H2-Ab1<b-tm1Gru>/H2-Ab1<b-tm1Gru> PMID:9491996
- Hells (helicase, lymphoid specific): Hells<tm1a(EUCOMM)Wtsi>/Hells<tm1a(EUCOMM)Wtsi>
- Hoxc4 (homeobox C4): Hoxc4<tm2.1Mrc>/Hoxc4<tm2.1Mrc> PMID:19363484
- Hrh4 (histamine receptor H4): Hrh4<tm1Lex>/Hrh4<tm1Lex> PMID:16709868
- Icos (inducible T cell co-stimulator): Icos<tm1Mak>/Icos<tm1Mak> PMID:11343123; Icos<tm1Flv>/Icos<tm1Flv> PMID:11343121; Icos<tm1Shr>/Icos<tm1Shr> PMID:11343122; 1 more
- Icosl (icos ligand): Icosl<tm1Mak>/Icosl<tm1Mak> PMID:12833154; Icosl<tm1Cdon>/Icosl<tm1Cdon> PMID:14615582
- Ifnar2 (interferon (alpha and beta) receptor 2): Ifnar2<tm1Pjh>/Ifnar2<tm1Pjh> PMID:18256672
- Igh (immunoglobulin heavy chain complex): Igh<deltaD>/Igh<deltaD> PMID:15699070; Igh<tm1Cog>/Igh<tm1Cog> PMID:12471120; Igh<tm3Hws>/Igh<tm3Hws> PMID:19050258; 3 more
- Igh-J (immunoglobulin heavy chain, joining region): Igh-J<tm2.1(4E10)Lave>/Igh-J<tm2.1(4E10)Lave> PMID:23825311; Igh-J<tm3.1(48d)Lave>/Igh-J<tm3.1(48d)Lave> PMID:23825311
- Ighg1 (immunoglobulin heavy constant gamma 1 (G1m marker)): Ighg1<tm1Ksho>/Ighg1<tm1Ksho> PMID:9103199; Ighg1<tm1.1Ksho>/Ighg1<tm1.1Ksho> PMID:9103199; Ighg1<tm1.1Ksho>/Ighg1<+> PMID:9103199; 5 more
- Ighm (immunoglobulin heavy constant mu): Ighm<tm1Che>/Ighm<tm1Che> PMID:9590224; Ighm<tm1Sls>/Ighm<tm1Sls> PMID:11148220; Ighm<tm1Cgn>/Ighm<tm1Cgn> PMID:11937563; 2 more
- Igll1 (immunoglobulin lambda-like polypeptide 1): Igll1<tm1Cgn>/Igll1<tm1Cgn> PMID:1591779
- Il13 (interleukin 13): Il4/Il13<tm3Anjm>/Il4/Il13<tm3Anjm> PMID:11745342; Il4/Il13<tm3Anjm>/Il4/Il13<tm3Anjm> PMID:22138715
- Il17a (interleukin 17A): Il17a<tm1Yiw>/Il17a<tm1Yiw> PMID:12354389; Il17a<tm1Cdon>/Il17a<tm1Cdon> PMID:18411338
- Il21 (interleukin 21): Il21<tm1Lex>/Il21<tm1Lex> PMID:18602282
- Il21r (interleukin 21 receptor): Il21r<tm1Kopf>/Il21r<tm1Kopf> PMID:17077330; Il21r<tm1Wjl>/Il21r<tm1Wjl> PMID:12446913; Il21r<tm1Day>/Il21r<tm1Day> PMID:11970879; 1 more
- Il4 (interleukin 4): Il4<tm2Nnt>/Il4<tm2Nnt> PMID:8584936; Il4/Il13<tm3Anjm>/Il4/Il13<tm3Anjm> PMID:11745342; Il4<tm1Nnt>/Il4<tm1Nnt> PMID:8906833; 8 more
- Il4ra (interleukin 4 receptor, alpha): Il4ra<tm1Sz>/Il4ra<tm1Sz> PMID:9380721
- Il5ra (interleukin 5 receptor, alpha): Il5ra<tm1Ktk>/Il5ra<tm1Ktk> PMID:15128785
- Il6st (interleukin 6 signal transducer): Il6st<tm2Thir>/Il6st<tm2Thir> PMID:10661409
- Irf4 (interferon regulatory factor 4): Irf4<tm1.1Rdf>/Irf4<tm1.1Rdf> PMID:16767092
- Itfg2 (integrin alpha FG-GAP repeat containing 2): Itfg2<Gt(OST215121)Lex>/Itfg2<Gt(OST215121)Lex> PMID:23997217
- Itpkb (inositol 1,4,5-trisphosphate 3-kinase B): Itpkb<tm1Ssch>/Itpkb<tm1Ssch> PMID:14517551
- Klra8 (killer cell lectin-like receptor, subfamily A, member 8): Klra8<Cmv1-r>/Klra8<Cmv1-r> PMID:15784573
- Lair1 (leukocyte-associated Ig-like receptor 1): Lair1<tm1.1Jco>/Lair1<tm1.1Jco> PMID:22156345
- Lck (lck proto-oncogene, Src family tyrosine kinase): Lck<tm1Mak>/Lck<tm1Mak> PMID:1579166
- Lta (lymphotoxin A): Lta/Tnf<tm1Eug>/Lta/Tnf<tm1Eug> PMID:9834074
- Ltb (lymphotoxin B): Ltb<tm1Krn>/Ltb<tm1Krn> PMID:12115620
- Map3k8 (mitogen-activated protein kinase kinase kinase 8): Map3k8<tm1Tmat>/Map3k8<tm1Tmat> PMID:15372110
- Map4k3 (mitogen-activated protein kinase kinase kinase kinase 3): Map4k3<Gt(RRO270)Byg>/Map4k3<Gt(RRO270)Byg> PMID:21983831
- Mavs (mitochondrial antiviral signaling protein): Mavs<tm1Aki>/Mavs<tm1Aki> PMID:18178804
- Mir155 (microRNA 155): Mir155<tm1.1Brd>/Mir155<tm1.1Brd> PMID:17463290
- Msh2 (mutS homolog 2): Msh2<tm1Htr>/Msh2<tm1Htr> PMID:10369687
- Mybl1 (Myb proto-oncogene like 1): Mybl1<tm1Epr>/Mybl1<tm1Epr> PMID:11207276
- Nedd4 (neural precursor cell expressed, developmentally down-regulated 4): Nedd4<Gt(XA209)Byg>/Nedd4<Gt(XA209)Byg> PMID:18931680; Nedd4<Gt(XB398)Byg>/Nedd4<Gt(XB398)Byg> PMID:18931680
- Nfatc1 (nuclear factor of activated T cells, cytoplasmic, calcineurin dependent 1): Nfatc1<tm1Glm>/Nfatc1<tm2Glm> PMID:9462518
- Nfil3 (nuclear factor, interleukin 3, regulated): Nfil3<tm1Pbro>/Nfil3<tm1Pbro> PMID:20080759
- Nfkb1 (nuclear factor of kappa light polypeptide gene enhancer in B cells 1, p105): Nfkb1<tm1Bal>/Nfkb1<tm1Bal> PMID:7834752; Nfkb1<tm1a(KOMP)Wtsi>/Nfkb1<tm1a(KOMP)Wtsi> PMID:24652767
- Nfkb2 (nuclear factor of kappa light polypeptide gene enhancer in B cells 2, p49/p100): Nfkb2<tm1Sbn>/Nfkb2<tm1Sbn> PMID:9432973; Nfkb2<tm2Brv>/Nfkb2<tm2Brv> PMID:9432976; Nfkb2<Lym1>/Nfkb2<Lym1> PMID:18025196
- Nfkbia (nuclear factor of kappa light polypeptide gene enhancer in B cells inhibitor, alpha): Nfkbia<tm1.1Smiy>/Nfkbia<tm1.1Smiy> PMID:21333553
- Nfkbid (nuclear factor of kappa light polypeptide gene enhancer in B cells inhibitor, delta): Nfkbid<m1Btlr>/Nfkbid<m1Btlr> PMID:22761313
- Nhej1 (non-homologous end joining factor 1): Nhej1<tm1Fwa>/Nhej1<tm1Fwa> PMID:18775323
- Nlrp10 (NLR family, pyrin domain containing 10): Nlrp10<tm1Seis>/Nlrp10<tm1Seis> PMID:22538615
- Nup98 (nucleoporin 98): Nup98<tm1Bmaf>/Nup98<+> PMID:16546098
- Pax5 (paired box 5): Pax5<m1Btlr>/Pax5<m1Btlr>
- Pik3cd (phosphatidylinositol-4,5-bisphosphate 3-kinase catalytic subunit delta): Pik3cd<Gt(OST451938)Lex>/Pik3cd<Gt(OST451938)Lex>; Pik3cd<tm1Tnr>/Pik3cd<tm1Tnr> PMID:12235209
- Polq (polymerase (DNA directed), theta): Polq<tm1Jow>/Polq<tm1Jow> PMID:16172387
- Pou2af1 (POU domain, class 2, associating factor 1): Pou2af1<tm1Rgr>/Pou2af1<tm1Rgr> PMID:8849728; Pou2af1<tm1Pjln>/Pou2af1<tm1Pjln> PMID:8977324
- Pou2f2 (POU domain, class 2, transcription factor 2): Pou2f2<tm1Bal>/Pou2f2<tm1Bal> PMID:8096198; Pou2f2<tm1Bal>/Pou2f2<+> PMID:8096198
- Prkd2 (protein kinase D2): Prkd2<tm1.1Daca>/Prkd2<tm1.1Daca> PMID:20819079
- Ptgs2 (prostaglandin-endoperoxide synthase 2): Ptgs2<tm1Unc>/Ptgs2<tm1Unc> PMID:17114452
- Pvr (poliovirus receptor): Pvr<tm1Gbn>/Pvr<tm1Gbn> PMID:17621371
- Rasgrp3 (RAS, guanyl releasing protein 3): Rasgrp3<tm1Jstn>/Rasgrp3<tm1Jstn> PMID:16301621
- Rcc1l (reculator of chromosome condensation 1 like): Rcc1l<tm1a(EUCOMM)Hmgu>/Rcc1l<+>
- Rel (Rel proto-oncogene, NFKB subunit): Rel<tm1Grd>/Rel<tm1Grd> PMID:7649478; Rel<tm1Brv>/Rel<tm1Brv> PMID:9529314
- Rela (Rela proto-oncogene, NFKB subunit): Rela<tm1Yuo>/Rela<tm1Yuo> PMID:9120401
- Rfx5 (regulatory factor X, 5 (influences HLA class II expression)): Rfx5<tm1.1Ifo>/Rfx5<tm1.1Ifo> PMID:9491996
- Rif1 (replication timing regulatory factor 1): Rif1<Gt(XT0278)Wtsi>/Rif1<Gt(XT0278)Wtsi> PMID:23333305
- Rnf168 (ring finger protein 168): Rnf168<Gt(156B6)Cmhd>/Rnf168<Gt(156B6)Cmhd> PMID:21552324; Rnf168<Gt(405F11)Cmhd>/Rnf168<Gt(405F11)Cmhd> PMID:21552324
- Rnf8 (ring finger protein 8): Rnf8<Gt(RRR260)Byg>/Rnf8<Gt(RRR260)Byg> PMID:20385750; Rnf8<Gt(AS0574)Wtsi>/Rnf8<Gt(AS0574)Wtsi> PMID:20385750
- Rragc (Ras-related GTP binding C): Rragc<em1Efe>/Rragc<+> PMID:34260908
- Rsad2 (radical S-adenosyl methionine domain containing 2): Rsad2<tm1Kchc>/Rsad2<tm1Kchc> PMID:19047684
- Ruvbl2 (RuvB-like AAA ATPase 2): Ruvbl2<M1Btlr>/Ruvbl2<+> PMID:22761313
- Sash3 (SAM and SH3 domain containing 3): Sash3<tm1Hlz>/Sash3<tm1Hlz> PMID:16227612
- Sdc1 (syndecan 1): Sdc1<tm1Cma>/Sdc1<tm1Cma> PMID:16495570
- Sh2d1a (SH2 domain containing 1A): Sh2d1a<tm1Cpt>/Sh2d1a<tm1Cpt> PMID:15774582; Sh2d1a<tm2.1Vei>/Sh2d1a<tm2.1Vei> PMID:18212118
- Sh2d3c (SH2 domain containing 3C): Sh2d3c<tm1Lex>/Sh2d3c<tm1Lex> PMID:20505138
- Sh3bp2 (SH3-domain binding protein 2): Sh3bp2<tm1Rtpl>/Sh3bp2<tm1Rtpl> PMID:17283041
- Spib (Spi-B transcription factor (Spi-1/PU.1 related)): Spib<tm1Mcs>/Spib<tm1Mcs> PMID:9384589
- Spns2 (SPNS lysolipid transporter 2, sphingosine-1-phosphate): Spns2<tm1a(KOMP)Wtsi>/Spns2<tm1a(KOMP)Wtsi> PMID:22664872
- Sppl2a (signal peptide peptidase like 2A): Sppl2a<tm1Dgen>/Sppl2a<tm1Dgen> PMID:23267013; Sppl2a<chompB>/Sppl2a<chompB> PMID:23267013; Sppl2a<tm1Basc>/Sppl2a<tm1Basc> PMID:23267015; 1 more
- Stat6 (signal transducer and activator of transcription 6): Stat6<tm1Aki>/Stat6<tm1Aki> PMID:8602263; Stat6<tm1Jni>/Stat6<tm1Jni> PMID:9834104; Stat6<tm1Gru>/Stat6<tm1Gru> PMID:9500796
- Syk (spleen tyrosine kinase): Syk<tm2.1(ZAP70)Fkfr>/Syk<tm2.1(ZAP70)Fkfr> PMID:22728826
- Tlr7 (toll-like receptor 7): Tlr7<tm1Flv>/Tlr7<tm1Flv> PMID:20811154
- Tlr8 (toll-like receptor 8): Tlr8<tm1Vlcg>/Tlr8<tm1Vlcg> PMID:20811154
- Tnf (tumor necrosis factor): Tnf<tm3Gkl>/Tnf<tm3Gkl> PMID:16983719; Lta/Tnf<tm1Eug>/Lta/Tnf<tm1Eug> PMID:9834074
- Tnfrsf13b (tumor necrosis factor receptor superfamily, member 13b): Tnfrsf13b<tm1Rjb>/Tnfrsf13b<tm1Rjb> PMID:15630136
- Tnfrsf13c (tumor necrosis factor receptor superfamily, member 13c): Tnfrsf13c<tm1Msc>/Tnfrsf13c<tm1Msc> PMID:15294946; Tnfrsf13c<tm1Mass>/Tnfrsf13c<tm1Mass> PMID:15294936
- Tnfrsf1a (tumor necrosis factor receptor superfamily, member 1a): Tnfrsf1a<tm1Blt>/Tnfrsf1a<tm1Blt> PMID:10064079
- Traf5 (TNF receptor-associated factor 5): Traf5<tm1Hna>/Traf5<tm1Hna> PMID:10449775
- Tyk2 (tyrosine kinase 2): Tyk2<E775K>/Tyk2<E775K> PMID:11313413
- Vav1 (vav guanine nucleotide exchange factor 1): Vav1<tm2Bbd>/Vav1<tm2Bbd> PMID:10384109
- Vav2 (vav guanine nucleotide exchange factor 2): Vav2<tm1Tnr>/Vav2<tm1Tnr> PMID:11376342
- Xbp1 (X-box binding protein 1): Xbp1<tm1a(EUCOMM)Wtsi>/Xbp1<+>
- Zeb1 (zinc finger E-box binding homeobox 1): Zeb1<m1Btlr>/Zeb1<m1Btlr> PMID:22761313
- Zfp574 (zinc finger protein 574): Zfp574<em1Btlr>/Zfp574<em1Btlr> PMID:39047044
